Chironomus tentans: curated Gene Ontology annotations
Source: UniProt-GOA
Evidence codes: IDA direct assay; ISS sequence or structural similarity; NAS non-traceable author statement

DNA-binding transcription factor activity (molecular function, GO:0003700)
- Q23794 (High mobility group protein I): enables, IDA PMID:7806532

RNA binding (molecular function, GO:0003723)
- HRP65 (Hrp65 protein): enables, NAS PMID:10648560

minor groove of adenine-thymine-rich DNA binding (molecular function, GO:0003680)
- Q23794: enables, IDA PMID:7806532

phosphoribosylamine-glycine ligase activity (molecular function, GO:0004637)
- GART (Trifunctional purine biosynthetic protein adenosine-3): enables, ISS

phosphoribosylformylglycinamidine cyclo-ligase activity (molecular function, GO:0004641)
- GART: enables, ISS

phosphoribosylglycinamide formyltransferase activity (molecular function, GO:0004644)
- GART: enables, ISS

cytoplasm (cellular component, GO:0005737)
- HRP65: located in, IDA PMID:11262185

nucleolus (cellular component, GO:0005730)
- Q23794: located in, IDA PMID:7806532

nucleus (cellular component, GO:0005634)
- HRP65: located in, IDA PMID:11262185

transcription regulator complex (cellular component, GO:0005667)
- Q23794: part of, IDA PMID:7806532

mRNA export from nucleus (biological process, GO:0006406)
- HRP65: involved in, NAS PMID:11262185
